Organism: Homo sapiens
Source: ChEA3, ARCHS4 co-expression library
Content: the 300 genes whose expression follows the factor's most closely across public RNA-seq samples

Co-expressed genes (300):
MAP2, PREPL, RTN1, TMOD2, CLASP2, NAPB, ANK2, NDRG4, RTN3, STXBP1, PNMA2, DNAJC6, KCNA2, RBFOX1, SYT11, PKIA, SCN2A, RUFY3, HPCAL4, PJA2, SERINC1, SNAP25, KIF5A, SNAP91, CADM2,
KIF1B, NDFIP1, TRIM2, NAP1L5, ENO2, CLCN4, CALM1, PPFIA2, DLGAP1, MAPK10, RAB3C, SV2B, AKAP6, TMEM59L, PSD3, GNAO1, PNMA8A, RAB6B, NCAM1, CTNNA2, NRXN3, OLFM1, SULT4A1, RAB3A, KALRN,
IDS, NMNAT2, KIAA1549L, MAP1A, DCLK1, PHYHIPL, MTURN, NRCAM, CDK5R1, MAPT, SEPTIN3, NAP1L2, ATL1, CLIP3, SHC3, GRM5, DLG2, NAP1L3, FUT9, RGS7BP, APBB1, KIF3C, GNG2, REEP1, ADGRB3,
SLC4A10, ADAM22, SV2A, DIRAS2, CLVS2, CNTN1, AK5, FXYD6, SLC12A5, KIDINS220, CREG2, DOCK3, TAGLN3, LONRF2, SH3GL2, GRIN2B, CRMP1, RAPGEF4, ARHGAP21, TMEM35A, GRIA1, NSF, CSRNP3, GABRG2, MAPRE3,
SGIP1, CAMK2A, APBA1, CHL1, SYN2, DNM3, FRRS1L, RIMS3, CNKSR2, ATP2B3, ATP9A, FRMPD4, KCNJ9, MLLT11, PAK3, SCN3B, APC, MYO5A, ST8SIA3, KCNC2, WDR47, ARNT2, GRIN2A, UNC13A, ZNF365,
FAIM2, ADCY1, GNG3, PPP2R2B, KIAA0513, KIF5C, SPARCL1, BSN, NSG2, PPP2R2C, SLC6A1, SYP, ATRNL1, ATP2B2, ARHGEF9, SYT1, CAMK2B, PTPRD, TTC3, RUNDC3A, CHN1, KIF1A, NOVA1, RCAN2, GABBR1,
INA, ATP6V0A1, AKAP11, TUBA1A, CEND1, DNM1, RIMS1, CTNND2, PNMA8B, GABBR2, ERC2, TERF2IP, ATCAY, GABRA4, PLCB1, CACNA2D1, NALCN, STXBP5L, CADM3, GDAP1, RTN4, TTLL7, PPP3CB, DYNC1I1, MYT1L,
TUBB2A, LY6H, GRIA4, VAMP2, TUBB2B, ATP8A1, CPEB3, PNMA1, AKT3, ATP6V1G2, FEZ1, PHF24, ATP1A2, SYN1, SCD5, ELAVL4, LRP1B, FAM131B, STMN4, RALGPS1, KCNMA1, TPPP, ACTL6B, GDI1, PFN2,
PHYHIP, PEX5L, RASGRF1, BEX1, CPLX2, MICU3, ATP6V1A, GPR158, HSPA12A, RAB6A, DOK6, ABI2, GABRA1, PRKACB, ATP8A2, PDE4DIP, OXR1, ADGRL3, SLC6A17, B3GAT1, SLC1A2, ATP1A3, SEZ6L, GSTA4, THRA,
SNCB, GAS7, KLC1, PGM2L1, JPH4, GRIA3, SCAMP5, PCLO, USP11, RPH3A, SLC9A6, AMPH, GRIA2, SLC17A7, NREP, NTRK3, KCNT1, TMEM178B, UCHL1, SPTAN1, TMEM151B, EPB41L1, MOAP1, CAMK2N1, NRXN2,
APLP1, UNC80, BEX4, SVOP, VSNL1, SCN8A, PPM1L, RBFOX2, PIANP, GAD1, SLITRK1, WSB1, KCTD16, DPP10, DNER, STX1B, PLPPR4, LSAMP, GABRG1, PAFAH1B1, SCN2B, PRKAR1B, IGIP, DPYSL5, PRRT2,
NOL4, RAPGEF5, NBEA, FRY, RALYL, KIF3A, BRINP1, ITFG1, ATAT1, SYNGR1, WASF1, BLCAP, ZBTB18, NFASC, NEXMIF, GABRA2, GAP43, APBA2, BRSK1, GABRB1, BTBD8, GUCY1A2, SCN1B, BSCL2, CCDC85A

Transcription factor: ZNF25 (zinc finger protein 25)
